Organism: Homo sapiens
Source: Harmonizome dataset Biocarta Pathways
Set type: pathway
Association: protein-pathway associations from curated pathways
Measurement: association by literature curation

Genes (40):
- AGTR2 (angiotensin II receptor type 2)
- EDNRB (endothelin receptor type B)
- CCR3 (C-C motif chemokine receptor 3)
- MLXIPL (MLX interacting protein like)
- AGT (angiotensinogen)
- PPP2R5D (protein phosphatase 2 regulatory subunit B'delta)
- PRKACB (protein kinase cAMP-activated catalytic subunit beta)
- CCL11 (C-C motif chemokine ligand 11)
- CXCR4 (C-X-C motif chemokine receptor 4)
- PRKAR1A (protein kinase cAMP-dependent type I regulatory subunit alpha)
- FPR1 (formyl peptide receptor 1)
- GNGT1 (G protein subunit gamma transducin 1)
- PRKAB1 (protein kinase AMP-activated non-catalytic subunit beta 1)
- EDN1 (endothelin 1)
- PRKAR2A (protein kinase cAMP-dependent type II regulatory subunit alpha)
- ACSM1 (acyl-CoA synthetase medium chain family member 1)
- PRKAB2 (protein kinase AMP-activated non-catalytic subunit beta 2)
- PRKAG2 (protein kinase AMP-activated non-catalytic subunit gamma 2)
- P2RY2 (purinergic receptor P2Y2)
- PRKAR2B (protein kinase cAMP-dependent type II regulatory subunit beta)
- GNAS (GNAS complex locus)
- ADRB2 (adrenoceptor beta 2)
- CHRM1 (cholinergic receptor muscarinic 1)
- CCL4 (C-C motif chemokine ligand 4)
- PRKAG1 (protein kinase AMP-activated non-catalytic subunit gamma 1)
- ACSBG1 (acyl-CoA synthetase bubblegum family member 1)
- CCR5 (C-C motif chemokine receptor 5)
- CXCL12 (C-X-C motif chemokine ligand 12)
- ADRA1B (adrenoceptor alpha 1B)
- PTGER1 (prostaglandin E receptor 1)
- EDNRA (endothelin receptor type A)
- PKLR (pyruvate kinase L/R)
- ADCY1 (adenylate cyclase 1)
- PRKAR1B (protein kinase cAMP-dependent type I regulatory subunit beta)
- PRKAA1 (protein kinase AMP-activated catalytic subunit alpha 1)
- F2 (coagulation factor II, thrombin)
- PRKAA2 (protein kinase AMP-activated catalytic subunit alpha 2)
- HTR2C (5-hydroxytryptamine receptor 2C)
- PRKACG (protein kinase cAMP-activated catalytic subunit gamma)
- GNB1 (G protein subunit beta 1)

Set: chrebp regulation by carbohydrates and camp
Link: http://cgap.nci.nih.gov/Pathways/BioCarta/h_chrebpPathway
